# Meier-Gorlin syndrome 3

Organism: Drosophila melanogaster
Source: Alliance of Genome Resources disease annotations
Evidence codes: IEA electronic annotation

A Meier-Gorlin syndrome that has material basis in homozygous or compound heterozygous mutation in the ORC6 gene on chromosome 16q11.

Associated genes (1):
- Orc6 (Origin recognition complex subunit 6): implicated, CEA (Orc6<35>) PMID:33037049; CEA (P{Orc6-UAS-Orc6.N-GFP.Y225S}unspecified) PMID:33037049 | implicated via orthology, IEA based on ORC6 (Hsa)

Identifier: DOID:0080514
Synonyms: MGORS3; ORC6-RELATED CONDITION
Parent terms: is a autosomal recessive disease; is a Meier-Gorlin syndrome
